Gene list: PMC6344081-elife-40364-supp1.xlsx-5days Up 1 5fold-Symbol
Species: Homo sapiens
Database: Enrichr library Rummagene signatures
Study: PMC6344081
Set type: gene sets mined from supplementary tables of open-access papers
Resource: https://rummagene.com/

Labelled up (351):
A2M ABCA6 ABCA8 ABCC3 ABLIM3 ACAN ACSL1 ACTC1 ADAMTS9 ADARB1 ADCY3 ADGRG2 ADH1A ADH1B ADH1C AFAP1L1 AGTR1 AKR1C1 AKR1C2 AKR1C3 AKR1C4 ALDH6A1 ANGPT1 ANGPTL1 ANGPTL4
ANKRD35 ANLN AOX1 APCDD1 APOB APOBEC3B APOBEC3D APOBEC3F APOBEC3G APOBEC3H APOD ARHGEF19 ARMC8 ARRDC2 ART3 ASPN ATP6V0A2 AXIN2 B3GALT2 B3GNT5 BLM BMP6 C1R C3 C5
CA2 CACNB2 CADM3 CALCOCO2 CAMK2N1 CCDC3 CCDC68 CCDC69 CCL2 CCND3 CD14 CD82 CDKN1C CDO1 CEBPD CFD CFH CFHR1 CFHR2 CFLAR CHRDL1 CHST2 CHST7 CIDEC CILP2
CKB CLEC3B CMKLR1 CMTM8 CNTN3 COL11A1 COL12A1 COL3A1 COL4A4 COL4A5 COL5A3 COL7A1 COL8A1 COLGALT2 COMP CORIN CPM CRISPLD2 CRLF1 CSGALNACT1 CSPG4 CTNNB1 CXCL1 CXCL16 CXCL2
CXCL3 CXCL5 CXCL6 DCN DDIT4L DMPK DNAJC6 DPT DSEL DUSP1 DUSP23 ECM2 ECRG4 EFHD1 EFNB2 ELN EMP1 ENDOD1 ENPP4 ENPP5 EPHB6 EPHX1 EVA1C EYA1 FAIM
FAM107A FAM20A FBLN1 FBLN2 FBLN5 FBN2 FGD4 FGF7 FIBIN FKBP5 FMO3 FMOD FOS FOXO1 FPR1 FRMD4B FRZB FZD4 FZD5 GALNT15 GAS1 GCHFR GGT5 GK5 GLUL
GMPR GPD1L GPM6B HCK HHIP HIF3A HIPK2 HIVEP3 HOPX HP HPR HSPA2 IFI44L IFITM1 IFITM3 IGF1 IGFBP2 IKZF2 IL1R1 IL1R2 IL27RA IMPA2 INMT INSIG1 IRAG1
IRS2 ISM1 ITGA10 ITGBL1 JADE2 KAZALD1 KCNB1 KCNE4 KCNK6 KIAA0040 KLF15 KLF5 KLHL29 KNL1 LAMA2 LDLRAD3 LEP LEPR LIFR LMCD1 LMNB1 LNX1 LPAR6 LRIG3 LRRC8B
MAD2L1 MAN1C1 MAOA MAOB MAP2K6 MAP3K5 MATN3 MFAP4 MGP MKI67 MME MMP19 MMP28 MORF4L2 MT1X MT2A MYO16 MYO1D NAV2 NEGR1 NFIA NFKBIA NID1 NID2 NKAIN2
NOG NPAS2 NPR3 NPY2R NR2F1 NSMF NTRK2 OGN OLFML2A OMD OSBPL5 PAG1 PCDH9 PCSK5 PDE1A PDE4D PDGFD PDGFRL PELO PER1 PF4 PF4V1 PHKA1 PIK3R1 PLA2R1
PLXNA2 PLXND1 PPARG PPL PPP1R14A PPTC7 PRELP PRICKLE2 PRKAR2B PROS1 PROSER2 PRR15 PTGER2 PTGER4 PTGFR PTGS1 RAB11FIP1 RAMP1 RASD1 REPS2 RERG REV3L RGCC RGMA RGS2
RIPOR3 RNF144A RSPO1 S100A4 S1PR3 SAMD5 SAMHD1 SCG2 SCNN1A SELENBP1 SELENOP SERPINA3 SERPINF1 SFRP1 SH3RF3 SHANK2 SIX1 SLC26A6 SLC38A4 SLC40A1 SLC44A1 SLC46A3 SLC7A2 SLPI SMARCD2
SMOC1 SMOC2 SNED1 SORBS1 SORT1 SPC25 SPIDR SPON1 SPRY1 SPRY4 SRPX ST6GAL1 STEAP4 STMN2 STON1 STON1-GTF2A1L SUSD2 SVEP1 SYNE2 TACSTD2 TASP1 TBC1D8 TENT5B THBS1 THRB
TIMP4 TLE2 TM4SF20 TMEM100 TMEM164 TMEM178A TMEM204 TMTC1 TNFRSF21 TNS3 TRNP1 TSC22D3 TSPAN18 TTK TUBB2B UCP2 UGP2 VIT VMO1 WASF3 WFDC1 WSB1 YPEL2 ZBTB16 ZEB1
ZFP36
